WM-983B
Homo sapiens, Enrichr library DepMap CRISPR GeneDependency CellLines 2023

Set type: genes whose CRISPR knockout reduces the fitness of a cancer cell line
Resource: https://depmap.org/

Genes (311):
PTP4A2, SLC7A1, COASY, TEAD1, FASN, MKRN1, ZNF658, NASP, CLCC1, SLC38A2, TSFM, TLN1, AHR, C1orf74, COXFA4, KIFBP, EPS8L3, EEFSEC, XYLT2, OR4C46, NDUFA8, ARMC5, PPP2R2A, SPTSSA, INHBE,
GLRX5, PTK2, SMARCA4, H3C11, IRS2, METTL17, CARM1, PPP6C, TMEM167A, PHC1, GJA3, MED24, NAALADL1, CPAMD8, GOT2, INPP5K, ARID2, PIK3R4, PSMG1, SSBP3, CSH2, MED15, GATAD2A, EHMT2, RCOR1,
OR4K1, ATP5MC1, TSEN34, YME1L1, SINHCAF, DOLK, SEPHS2, KPNA2, RPRD1B, FLII, PC, MTMR6, H2AC8, ADAT3, G3BP1, MRPL17, PPA2, RHOA, IER3IP1, RICTOR, CDH24, GPATCH1, CAD, ZNF506, JPH4,
AQP2, HJV, CFDP1, ZEB2, RSPH9, NDUFV1, MZT2A, MUS81, TIPRL, IREB2, UFM1, ARNT, FAR2, UMPS, FERMT2, UBA5, EMC4, AQP7, NISCH, NACA2, RBM15, PMVK, CYB5B, FAM117A, ZNF468,
DPH2, C2orf68, MBTPS2, PDCD5, NDUFAF3, KIAA1143, PDCD6IP, H1-2, PKN2, OVGP1, SLC3A2, ZC3H13, AIFM1, SOX9, AHCYL1, CEP131, COX11, VOPP1, CHKA, AGAP2, SVBP, OR4D1, TAF6L, METTL1, FAM229A,
IMPDH2, MRPL14, LST1, PYGM, MRPL24, RSAD1, GCN1, ZZZ3, EPN3, FOXO3B, SCYL1, YPEL3, ASF1B, HSD3B1, OR4D2, OXSM, KCNC4, HNRNPUL2, POLG2, PRDX2, AIP, MRPL9, TIMM17A, DUSP4, HEATR3,
PCNX3, CNIH4, RNF40, DPY30, ACACA, KCNA10, LCMT1, LIMD2, CIART, TXNRD1, DDN, NSMCE1, C19orf38, MANF, RAB13, LRRC37A3, ELAVL1, RCOR2, UBE2V1, LAGE3, PFAS, HSF1, FBLIM1, ATP5ME, YEATS2,
RELA, SREBF1, ITGAV, BRAF, FAM25A, BTAF1, CEP43, IMMT, CUL2, UBAP2L, PTMS, CD276, SP2, C19orf25, C12orf56, INTS10, WAC, TAF5L, PLEKHM1, THAP5, ARMC10, PPIH, SSR2, MRPS6, POLR1G,
FAM50A, CRYGD, OR4N2, RFK, TOR2A, NAA40, BBLN, MRPS2, ADSS2, NDUFA5, MTRF1L, CYB561, TPM4, YPEL1, VMA21, HAPLN2, BRCA2, PPP6R3, MAP3K11, THAP12, PEA15, IGF1R, MED10, THOC6, NPB,
TEPSIN, C17orf58, EMC2, CRTC3, KIF14, BRMS1, PRDM10, ZNF593, MAP1LC3B, TMEM201, PITPNM1, H2AC7, PPM1G, COX6C, BRI3, GLS, SMG8, RAC3, SOX10, TADA2B, DNAJC13, CACNB3, MTMR4, FBXO42, DLST,
EIF3L, TKT, TIMM8A, SLC4A7, SPRING1, DCST1, EP300, OLFML3, AKIRIN1, RANBP1, SOWAHC, ARF6, ILK, WARS2, LENG8, SLC25A10, EPC2, PDCL3, GLMN, TRIM46, UNC50, STT3A, PGM3, PAQR6, SETDB1,
PCED1B, CCDC6, CCDC184, RBM10, TADA1, SYPL2, UFL1, RARS2, POLR2M, FAAP20, MED19, NFE2L3, FPGS, GMFG, FSCN2, RPIA, CAND1, PSTK, MAPK1, LLPH, NMNAT1, COX6B1, MECR, CATSPER1, SELENOH,
WWTR1, DNAJA1, NME2, RMI2, CRTC2, BAP1, CCDC87, ELOA, DMRTB1, NDUFS2, SCNM1
